Organism: Sus scrofa
Source: Gene Ontology annotations
Aspect: biological process
Evidence codes: IEA electronic annotation

Genes annotated directly (1):
- MDGA1 (MAM domain containing glycosylphosphatidylinositol anchor 1): involved in, IEA

GO term: regulation of synaptic membrane adhesion
Any process that modulates the frequency, rate or extent of adhesion between pre- and post-synaptic membranes.
Identifier: GO:0099179
Synonyms: regulation of synapse adhesion between pre- and post-synapse
Parent terms: is a regulation of cell-cell adhesion; is a regulation of synapse organization
Regulates: regulates synaptic membrane adhesion
